# Nortriptyline

Organism: Homo sapiens
Source: Enrichr library MAGMA Drugs and Diseases
Set type: genes mapped to variants associated with a trait
Resource: https://github.com/nybell/drugsets/tree/main/DATA/GENESETS

Genes (34):
ADRB1, BDNF, ADRA1D, CHRM2, HTR1A, SLC6A2, GNB3, HTR2A, ABCB1, SLC39A14, SLC6A4, HTR2C, PGRMC1, CHRM4, DRD1, ADRB2, HTR6, KCNJ10, UST, CHRM3, CYP2D6, ATXN2, ADRB3, ADRA2C, DRD2,
ADRA1A, ADRA2A, ADRA1B, CHRM1, SIGMAR1, CHRM5, HRH1, TP53, ADRA2B
